ATE1 (Saccharomyces cerevisiae): relations recorded in curated interaction databases

ATE1 interacts with CCR4 (BioGRID) [PMID 29158339]; CDC73 (IntAct/BioGRID) [PMID 16554755]; CKS1 (IntAct) [PMID 16554755]; TOP2 (BioGRID) [PMID 16364307]; TOP3 (BioGRID) [PMID 16488395].